Organism: Homo sapiens
Source: Harmonizome dataset TISSUES Text-mining Tissue Protein Expression Evidence Scores
Set type: tissue
Association: protein-tissue associations from automated text-mining of biomedical literature
Measurement: association by text-mining

Genes (9):
- MRGPRX2 (MAS related GPR family member X2)
- DYNLRB1 (dynein light chain roadblock-type 1)
- GHSR (growth hormone secretagogue receptor)
- CORT (cortistatin)
- SEBOX (SEBOX homeobox)
- GRP (gastrin releasing peptide)
- GHRL (ghrelin and obestatin prepropeptide)
- GRPR (gastrin releasing peptide receptor)
- SST (somatostatin)

Set: nci-h345 cell
Small cell lung cancer cell line. (BRENDA Tissue and Enzyme Source Ontology, BTO_0003019)
